Organism: Homo sapiens
Source: Harmonizome dataset InterPro Predicted Protein Domain Annotations
Set type: protein domain
Association: protein-protein domain associations by sequence similarity to domain signatures
Measurement: association by computational motif search

Genes (14):
- CASP1 (caspase 1)
- CASP10 (caspase 10)
- CASP12 (caspase 12 (gene/pseudogene))
- CASP14 (caspase 14)
- CASP2 (caspase 2)
- CASP3 (caspase 3)
- CASP4 (caspase 4)
- CASP5 (caspase 5)
- CASP6 (caspase 6)
- CASP7 (caspase 7)
- CASP8 (caspase 8)
- CASP9 (caspase 9)
- CFLAR (CASP8 and FADD like apoptosis regulator)
- MALT1 (MALT1 paracaspase)

Gene set: Caspase-like domain
Link: https://www.ebi.ac.uk/interpro/entry/IPR029030
